Malocclusion
Homo sapiens, DisGeNET, all sources

UMLS: C0024636
Class: Anatomical Abnormality

Score 0.1 to 0.3 (97):
NR3C1, IGF1, IGF1R, IGFBP3, COL1A1, GLI2, ASPH, ATR, BMP4, BRCA1, BRAF, CA2, CACNA1C, CD247, CDC42, CDH1, CDH11, CHRNE, ERCC8, CLCN7, COL2A1, COL5A1, COL5A2, CREBBP, DLG1,
DLX4, DVL1, EDN1, ELN, EP300, ERCC6, GPC4, FGFR3, FGFR2, FLNA, GFPT1, GJA1, GPC3, GNAI3, GTF2I, BRF1, H3-3A, HSPG2, IL2RA, IL2RB, IRF6, LIMK1, LRP5, SMAD3, MSX1,
NOTCH2, PCYT1A, PIK3R1, PLCB4, PRKAR1A, MAP2K1, PTPN2, PTPN11, NECTIN1, RFC2, RPS6KA3, SKI, SOS1, STAT4, TRPS1, KDM6A, CLIP2, PCGF2, TP63, DCHS1, DPM2, BAZ1B, ARHGAP29, GTF2IRD1, PLEKHM1,
TCIRG1, SRCAP, OBSL1, GRIP1, PTPN22, TBL2, SOST, MLXIPL, RDH11, BCOR, PORCN, THOC6, FAT4, ANKRD55, FRAS1, SHANK3, SLC39A13, AMER1, FLCN, SH3PXD2B, SACK1H, FREM2

Score below 0.1, mostly text-mined (31):
- CPQ (carboxypeptidase Q)
- ENAM (enamelin)
- KAT6B (lysine acetyltransferase 6B)
- ACTN3 (actinin alpha 3)
- CAD (carbamoyl-phosphate synthetase 2, aspartate transcarbamylase, and dihydroorotase)
- CALM1 (calmodulin 1)
- CALM2 (calmodulin 2)
- CALM3 (calmodulin 3)
- CALML3 (calmodulin like 3)
- RUNX2 (RUNX family transcription factor 2)
- KRIT1 (KRIT1 ankyrin repeat containing)
- COL1A2 (collagen type I alpha 2 chain)
- EGR1 (early growth response 1)
- GJB2 (gap junction protein beta 2)
- GLI3 (GLI family zinc finger 3)
- MATN1 (matrilin 1)
- MYO1C (myosin IC)
- NPPC (natriuretic peptide C)
- OPRM1 (opioid receptor mu 1)
- PAX7 (paired box 7)
- PITX2 (paired like homeodomain 2)
- CSRP3 (cysteine and glycine rich protein 3)
- NR1I2 (nuclear receptor subfamily 1 group I member 2)
- HDAC4 (histone deacetylase 4)
- JTB (jumping translocation breakpoint)
- COTL1 (coactosin like F-actin binding protein 1)
- CTNNBL1 (catenin beta like 1)
- NLN (neurolysin)
- CAMKMT (calmodulin-lysine N-methyltransferase)
- OPN4 (opsin 4)
- MYO1H (myosin IH)
